Organism: Mus musculus
Source: MSigDB 2026.2.Mm, GO molecular function

Members (8):
Bmpr1b, Bmpr2, Acvr1, Acvrl1, Acvr2a, Sostdc1, Bmpr1a, Hjv

Gene set: GOMF_BMP_RECEPTOR_ACTIVITY
BMP receptor activity
Exact source: GO:0098821
